Organism: Homo sapiens
Source: miEAA, miRWalk GO mature

microRNAs (39):
hsa-let-7a-5p, hsa-let-7c-5p, hsa-miR-101-3p, hsa-miR-103a-3p, hsa-miR-10a-5p, hsa-miR-125b-5p, hsa-miR-130a-3p, hsa-miR-130b-3p, hsa-miR-140-3p, hsa-miR-141-3p, hsa-miR-148a-3p, hsa-miR-15a-5p, hsa-miR-16-5p, hsa-miR-17-5p, hsa-miR-182-5p, hsa-miR-186-5p, hsa-miR-18a-5p, hsa-miR-192-5p, hsa-miR-194-5p, hsa-miR-197-3p, hsa-miR-19a-3p, hsa-miR-19b-3p, hsa-miR-200c-3p, hsa-miR-204-5p, hsa-miR-20a-5p,
hsa-miR-21-5p, hsa-miR-210-3p, hsa-miR-215-5p, hsa-miR-24-3p, hsa-miR-26a-5p, hsa-miR-26b-5p, hsa-miR-302b-3p, hsa-miR-335-5p, hsa-miR-372-3p, hsa-miR-375-3p, hsa-miR-590-5p, hsa-miR-7-5p, hsa-miR-92a-3p, hsa-miR-93-5p

microRNA set: GO0004702 receptor signaling protein serine threonine kinase activity
